GO term: monoatomic cation transport
Species: Candida dubliniensis CD36
Database: Gene Ontology annotations
Description: The directed movement of a monoatomic cation, into, out of or within a cell, or between cells, by means of some agent such as a transporter or pore. Monatomic cations (also called simple cations) are positively charged ions consisting of exactly one atom.
Identifier: GO:0006812
Parent terms: is a monoatomic ion transport
Child terms with annotated genes: metal ion transport (33); monoatomic cation transmembrane transport (39)
Aspect: biological process
Evidence codes: IEA electronic annotation

Genes annotated directly: acts upstream of or within, IEA (11):
- VCX1 (Vcx1p)
- ENA21 (Ena21p)
- CRP1 (Crp1p)
- CD36_35550 (uncharacterized protein)
- CCC2 (Cu(2+)-transporting P-type ATPase)
- CD36_04710 (uncharacterized protein)
- CD36_16990 (Zn(2+) transporter)
- CD36_31720 (uncharacterized protein)
- ENA2 (Na(+)-exporting P-type ATPase)
- CD36_46230 (metal cation transporter)
- TRK1 (Trk1p)

Further genes annotated to more specific terms (45):
ALR1, ATP1, ATP2, CCH1, CD36_10080, CD36_12170, CD36_12320, CD36_12830, CD36_16960, CD36_19320, CD36_24640, CD36_41000, CD36_80360, CNH1, CTR1, CTR2, CUP5, FLC2, FRP1, FTH2, FTR1, FTR2, HAK1, MID1, MNR2,
MRS2, NHX1, PMA1, PMC1, PMR1, SIT1, SMF12, SMF3, STV1, TOK1, VMA10, VMA11, VMA13, VMA2, VMA4, VMA5, VMA7, VPH1, ZRT101, ZRT2
